Transcription factor: Grhl2 (grainyhead like transcription factor 2)
Species: Mus musculus
Database: DoRothEA
Confidence scale: A (highest, curated) to E (lowest, predicted from motifs or co-expression)

Confidence C, positive mode of regulation (79):
Abca4 Ablim1 Adgrf1 Afap1 Alcam Alk Arhgap32 Arhgef4 Atp8b1 Calml3 Cast Ccdc12 Cdcp1 Cdh1 Cldn4 Ctnnbip1 Cuedc1 Dennd2b Ehf Epb41l1 Esyt2 Etl4 Etv6 Evl Exph5
Fat2 Fbln2 Gdpd5 Gramd2b Gsn Hspb1 Iqsec1 Itgb6 Lad1 Limch1 Limk2 Liph Lpp Macf1 Mal2 Map4k4 Mark2 Mecom Mid1 Mideas Myo5b Nceh1 Nhsl3 Osbpl3 Pacsin2
Pcnx2 Pkp1 Plb1 Plekha7 Rbm47 Rp1 Scel Scnn1a Sgms1 Shank2 Sipa1l3 Slc12a8 Slc22a23 Slc35f2 Slc3a2 Slc44a3 Slco3a1 Spidr Spint2 St14 Sult2b1 Taf1b Tgfa Tiam2 Tmc1
Tns3 Umodl1 Wwc1 Zfp608
